# pinocytosis

Organism: Homo sapiens
Source: Harmonizome dataset GO Biological Process Annotations 2015
Set type: biological process

An endocytosis process that results in the uptake of liquid material by cells from their external environment; literally 'cell drinking'. Liquid is enclosed in vesicles, called pinosomes, formed by invagination of the plasma membrane. (Gene Ontology, GO_0006907)

Genes (11):
EHD4, SNX33, RAB34, MAPKAPK3, PPT1, PYCARD, MAPKAPK2, DOCK2, DAB2, SNX5, AHSG

Link: http://amigo.geneontology.org/amigo/term/GO:0006907
